microRNA set: GPI-anchor transamidase complex (GO:0042765)
Species: Mus musculus
Database: miEAA, GO Annotations indirect mature

microRNAs (7):
- mmu-let-7b-5p
- mmu-miR-29a-3p
- mmu-miR-29b-3p
- mmu-miR-29c-3p
- mmu-miR-301b-3p
- mmu-miR-30e-5p
- mmu-miR-770-5p
